MP_DECREASED_ALANINE_LEVEL
Mus musculus, MSigDB 2026.2.Mm, Mammalian Phenotype Ontology

reduction in the amount of alanine, an alpha-amino acid that consists of propionic acid bearing an amino substituent at position 2

Exact source: MP:0031639

Members (5):
- Bckdhb (branched chain ketoacid dehydrogenase E1, beta polypeptide)
- Dbt (dihydrolipoamide branched chain transacylase E2)
- Pdk4 (pyruvate dehydrogenase kinase, isoenzyme 4)
- Slc38a3 (solute carrier family 38, member 3)
- Slc43a2 (solute carrier family 43, member 2)
